Organism: Candida parapsilosis CDC317
Source: Gene Ontology annotations
Aspect: molecular function
Evidence codes: IEA electronic annotation

Genes annotated directly: enables, IEA (8):
AAT1, AAT21, AAT22, ALT1, ARG8, CAR2, UGA1, UGA11

Further genes annotated to more specific terms (2):
- BAT21
- BAT22 (Bat22p)

GO term: transaminase activity
Catalysis of the transfer of an amino group to an acceptor, usually a 2-oxo acid.
Identifier: GO:0008483
Synonyms: aminotransferase activity
Parent terms: is a transferase activity, transferring nitrogenous groups
Child terms with annotated genes: 4-aminobutyrate:2-oxoglutarate transaminase activity (1); amino acid transaminase activity (2)
